GO term: peptidyl-serine phosphorylation
Species: Bos taurus
Database: Gene Ontology annotations
Description: The phosphorylation of peptidyl-serine to form peptidyl-O-phospho-L-serine.
Identifier: GO:0018105
Parent terms: is a protein phosphorylation
Aspect: biological process
Evidence codes: IDA direct assay; ISS sequence or structural similarity

Genes annotated directly (6):
- CDK1 (cyclin dependent kinase 1): involved in, ISS
- CSNK1A1 (casein kinase 1 alpha 1): involved in, IDA (occurs in mammary gland; happens during lactation) PMID:6952938
- RPS6KB1 (ribosomal protein S6 kinase B1): involved in, ISS
- CSNK1B (casein kinase I beta): involved in, IDA (occurs in mammary gland; happens during lactation) PMID:6952938
- PCK1 (phosphoenolpyruvate carboxykinase 1): involved in, ISS
- CSNK1D (casein kinase 1 delta): involved in, IDA (occurs in mammary gland; happens during lactation) PMID:6952938
